GO term: protein localization to nucleolus
Species: Aspergillus nidulans FGSC A4
Database: Gene Ontology annotations
Description: A process in which a protein is transported to, or maintained in, a location within a nucleolus.
Identifier: GO:1902570
Synonyms: protein localisation in nucleolus; protein localisation to nucleolus; protein localization in nucleolus
Parent terms: is a protein localization to nucleus
Aspect: biological process
Evidence codes: IEA electronic annotation

Genes annotated directly (1):
- nop58 (RNA-processing protein NOP58): involved in, IEA
